Organism: Homo sapiens
Source: GeneSigDB
Tissue: Ovarian
Study organism: Human
Platform: Agilent_Human1_cDNA
Source paper: PMID 19047114, Table31

Genes (6):
CYP2S1 CYP4F12 MGST2 NQO1 NR1I2 TNF

Signature: Ovarian_Marchini08_6genes_Partition2
Table 3. Partition 2 gene expression validation by qRT-PCR in the original and in the “test” set NOTE: For 6 analyzed genes  mean group differences between mucinous (Muc) and nonmucinous (nMuc) samples using microarray or qRT-PCR are reported. From left to right  the columns refer to gene name with GenBank accession no.; the arrays log ratio value; qRT-PCR results calculated with the ???Ct protocol in the original cohort and in the new “test” set; and the correlation value (?) between the two assays using the Spearman's test. P is the P value referred to Welch t test or correlation test as appropriate (P < 0.05).
